# Z disc

Organism: Homo sapiens
Source: miEAA, miRPathDB GO Cellular component mature

microRNAs (2):
hsa-miR-1-3p, hsa-miR-3162-3p
